Organism: Dictyostelium discoideum
Source: Gene Ontology annotations
Aspect: biological process
Evidence codes: IBA biological aspect of ancestor

Genes annotated directly: involved in, IBA (4):
- anapc5 (anaphase promoting complex subunit 5)
- anapc6 (TPR repeat-containing protein)
- anapc8 (anaphase promoting complex subunit 8)
- anapc11 (anaphase promoting complex subunit 11)

GO term: positive regulation of mitotic metaphase/anaphase transition
Any process that activates or increases the frequency, rate or extent of the cell cycle process in which a cell progresses from metaphase to anaphase during mitosis, triggered by the activation of the anaphase promoting complex by Cdc20/Sleepy homolog which results in the degradation of Securin.
Identifier: GO:0045842
Synonyms: up regulation of mitotic metaphase/anaphase transition; up-regulation of mitotic metaphase/anaphase transition; upregulation of mitotic metaphase/anaphase transition
Parent terms: is a regulation of mitotic metaphase/anaphase transition; is a positive regulation of mitotic nuclear division; is a positive regulation of mitotic sister chromatid separation; is a positive regulation of mitotic cell cycle phase transition; is a positive regulation of metaphase/anaphase transition of cell cycle
Regulates: positively regulates metaphase/anaphase transition of mitotic cell cycle
